Regulon: WRKY75 binding targets (part 2 of 3)
Species: Arabidopsis thaliana
Database: Plant Cistrome DAP-seq (O'Malley et al. 2016)
Family: WRKY
Product: WRKY DNA-binding protein 75
GEO sample: GSM1925734
Assay: DAP-seq on native, methylated leaf genomic DNA
Peaks: 19311
Target rule: peak summit from 1,000 bp upstream to 200 bp downstream of the gene start

Genes with a peak near their start, continued:
AT3G06660, AT3G06665, AT3G06680, AT3G06750, AT3G06780, AT3G06880, AT3G06890, AT3G06895, AT3G06920, AT3G07000, AT3G07030, AT3G07190, AT3G07195, AT3G07200, AT3G07210, AT3G07250, AT3G07260, AT3G07300, AT3G07440, AT3G07500, AT3G07510, AT3G07540, AT3G07550, AT3G07580, AT3G07590,
AT3G07600, AT3G07640, AT3G07760, AT3G07930, AT3G08505, AT3G08530, AT3G08600, AT3G08610, AT3G08620, AT3G08762, AT3G08790, AT3G08870, AT3G08880, AT3G08910, AT3G08920, AT3G09000, AT3G09010, AT3G09030, AT3G09040, AT3G09050, AT3G09060, AT3G09330, AT3G09340, AT3G09410, AT3G09430,
AT3G09470, AT3G09480, AT3G09490, AT3G09505, AT3G09510, AT3G09570, AT3G09580, AT3G09585, AT3G09590, AT3G09595, AT3G09750, AT3G09925, AT3G09930, AT3G09960, AT3G10020, AT3G10195, AT3G10200, AT3G10250, AT3G10290, AT3G10300, AT3G10330, AT3G10350, AT3G10415, AT3G10430, AT3G10470,
AT3G10580, AT3G10590, AT3G10720, AT3G10750, AT3G10760, AT3G10880, AT3G10915, AT3G11130, AT3G11180, AT3G11230, AT3G11250, AT3G11385, AT3G11395, AT3G11402, AT3G11405, AT3G11420, AT3G11500, AT3G11505, AT3G11640, AT3G11720, AT3G11740, AT3G11745, AT3G11825, AT3G12020, AT3G12030,
AT3G12040, AT3G12100, AT3G12150, AT3G12502, AT3G12540, AT3G12545, AT3G12650, AT3G12900, AT3G12910, AT3G12950, AT3G12977, AT3G13030, AT3G13061, AT3G13062, AT3G13175, AT3G13226, AT3G13335, AT3G13430, AT3G13432, AT3G13437, AT3G13440, AT3G13500, AT3G13525, AT3G13560, AT3G13594,
AT3G13600, AT3G13610, AT3G13650, AT3G13660, AT3G13662, AT3G13674, AT3G13677, AT3G13800, AT3G13820, AT3G13845, AT3G13880, AT3G13990, AT3G14030, AT3G14060, AT3G14075, AT3G14140, AT3G14160, AT3G14470, AT3G14710, AT3G14740, AT3G14880, AT3G15120, AT3G15130, AT3G15200, AT3G15220,
AT3G15240, AT3G15250, AT3G15251, AT3G15357, AT3G15358, AT3G15420, AT3G15430, AT3G15480, AT3G15518, AT3G15534, AT3G15548, AT3G15550, AT3G15604, AT3G15630, AT3G15710, AT3G15760, AT3G15910, AT3G15920, AT3G15930, AT3G16117, AT3G16120, AT3G16175, AT3G16180, AT3G16280, AT3G16300,
AT3G16510, AT3G16552, AT3G16560, AT3G16565, AT3G16700, AT3G16712, AT3G16895, AT3G16900, AT3G16940, AT3G16990, AT3G17070, AT3G17080, AT3G17120, AT3G17140, AT3G17150, AT3G17152, AT3G17225, AT3G17340, AT3G17410, AT3G17460, AT3G17490, AT3G17500, AT3G17530, AT3G17710, AT3G17770,
AT3G17780, AT3G17850, AT3G17920, AT3G18250, AT3G18280, AT3G18360, AT3G18362, AT3G18450, AT3G18460, AT3G18580, AT3G18620, AT3G18640, AT3G18779, AT3G18790, AT3G18815, AT3G18930, AT3G18950, AT3G19010, AT3G19120, AT3G19300, AT3G19310, AT3G19320, AT3G19330, AT3G19360, AT3G19430,
AT3G19610, AT3G19615, AT3G19630, AT3G19660, AT3G19663, AT3G19690, AT3G19780, AT3G19790, AT3G19800, AT3G19900, AT3G19910, AT3G19940, AT3G20015, AT3G20160, AT3G20220, AT3G20260, AT3G20270, AT3G20360, AT3G20380, AT3G20430, AT3G20460, AT3G20510, AT3G20530, AT3G20590, AT3G20640,
AT3G20730, AT3G20760, AT3G20820, AT3G21080, AT3G21100, AT3G21130, AT3G21338, AT3G21340, AT3G21351, AT3G21470, AT3G21620, AT3G21650, AT3G21781, AT3G21940, AT3G21960, AT3G21970, AT3G21980, AT3G22020, AT3G22030, AT3G22040, AT3G22053, AT3G22057, AT3G22060, AT3G22160, AT3G22180,
AT3G22250, AT3G22270, AT3G22275, AT3G22290, AT3G22350, AT3G22410, AT3G22430, AT3G22510, AT3G22520, AT3G22690, AT3G22800, AT3G22845, AT3G22850, AT3G22870, AT3G23160, AT3G23171, AT3G23175, AT3G23200, AT3G23390, AT3G23690, AT3G23870, AT3G24068, AT3G24070, AT3G24190, AT3G24332,
AT3G24450, AT3G24510, AT3G24518, AT3G24570, AT3G24580, AT3G24610, AT3G24640, AT3G24750, AT3G24840, AT3G24929, AT3G25200, AT3G25400, AT3G25510, AT3G25600, AT3G25610, AT3G25950, AT3G25990, AT3G26010, AT3G26020, AT3G26080, AT3G26340, AT3G26370, AT3G26440, AT3G26445, AT3G26670,
AT3G26860, AT3G26910, AT3G26930, AT3G26934, AT3G26950, AT3G27090, AT3G27110, AT3G27120, AT3G27150, AT3G27240, AT3G27325, AT3G27330, AT3G27340, AT3G27400, AT3G27416, AT3G27420, AT3G27520, AT3G27845, AT3G27910, AT3G27930, AT3G28480, AT3G28490, AT3G28510, AT3G28550, AT3G28570,
AT3G28580, AT3G28630, AT3G28700, AT3G28940, AT3G28960, AT3G29000, AT3G29010, AT3G29033, AT3G29034, AT3G29075, AT3G29431, AT3G29580, AT3G29630, AT3G29680, AT3G29785, AT3G30390, AT3G30840, AT3G31051, AT3G32047, AT3G32896, AT3G32905, AT3G33187, AT3G33293, AT3G33393, AT3G33494,
AT3G36659, AT3G41761, AT3G41979, AT3G42550, AT3G42770, AT3G42970, AT3G43240, AT3G43250, AT3G43402, AT3G43420, AT3G43550, AT3G43890, AT3G43960, AT3G44060, AT3G44180, AT3G44230, AT3G44280, AT3G44326, AT3G44400, AT3G44510, AT3G44700, AT3G44718, AT3G44785, AT3G44800, AT3G44805,
AT3G44810, AT3G44830, AT3G44980, AT3G45040, AT3G45050, AT3G45080, AT3G45160, AT3G45180, AT3G45330, AT3G45390, AT3G45410, AT3G45420, AT3G45440, AT3G45638, AT3G45660, AT3G45670, AT3G45690, AT3G45710, AT3G45770, AT3G45840, AT3G45850, AT3G45851, AT3G45965, AT3G45990, AT3G46110,
AT3G46170, AT3G46190, AT3G46270, AT3G46280, AT3G46340, AT3G46360, AT3G46370, AT3G46400, AT3G46540, AT3G46600, AT3G46616, AT3G46680, AT3G46690, AT3G46730, AT3G46850, AT3G46875, AT3G46880, AT3G46920, AT3G46930, AT3G46990, AT3G47000, AT3G47020, AT3G47040, AT3G47050, AT3G47090,
AT3G47100, AT3G47110, AT3G47150, AT3G47200, AT3G47380, AT3G47543, AT3G47550, AT3G47610, AT3G47670, AT3G47800, AT3G47830, AT3G47910, AT3G48070, AT3G48080, AT3G48115, AT3G48140, AT3G48180, AT3G48200, AT3G48205, AT3G48209, AT3G48220, AT3G48237, AT3G48240, AT3G48400, AT3G48420,
AT3G48440, AT3G48570, AT3G48640, AT3G48710, AT3G48760, AT3G48900, AT3G49130, AT3G49140, AT3G49190, AT3G49200, AT3G49350, AT3G49370, AT3G49400, AT3G49410, AT3G49540, AT3G49610, AT3G49820, AT3G49830, AT3G50010, AT3G50020, AT3G50130, AT3G50160, AT3G50180, AT3G50190, AT3G50210,
AT3G50270, AT3G50337, AT3G50550, AT3G50640, AT3G50651, AT3G50695, AT3G50751, AT3G50764, AT3G50790, AT3G50845, AT3G50860, AT3G50900, AT3G51075, AT3G51210, AT3G51265, AT3G51280, AT3G51290, AT3G51330, AT3G51340, AT3G51350, AT3G51360, AT3G51440, AT3G51450, AT3G51530, AT3G51540,
AT3G51560, AT3G51570, AT3G51632, AT3G51940, AT3G52060, AT3G52070, AT3G52105, AT3G52120, AT3G52130, AT3G52170, AT3G52285, AT3G52330, AT3G52500, AT3G52520, AT3G52580, AT3G52610, AT3G52700, AT3G52710, AT3G53050, AT3G53080, AT3G53170, AT3G53220, AT3G53235, AT3G53270, AT3G53360,
AT3G53390, AT3G53430, AT3G53600, AT3G53770, AT3G53775, AT3G53810, AT3G53820, AT3G54000, AT3G54040, AT3G54070, AT3G54100, AT3G54120, AT3G54190, AT3G54200, AT3G54210, AT3G54440, AT3G54460, AT3G54500, AT3G54520, AT3G54530, AT3G54625, AT3G54680, AT3G54740, AT3G54750, AT3G54760,
AT3G54780, AT3G54790, AT3G54800, AT3G54910, AT3G54925, AT3G54980, AT3G55050, AT3G55080, AT3G55252, AT3G55410, AT3G55430, AT3G55470, AT3G55550, AT3G55605, AT3G55646, AT3G55672, AT3G55677, AT3G55700, AT3G55710, AT3G55720, AT3G55780, AT3G55790, AT3G55840, AT3G56020, AT3G56030,
AT3G56060, AT3G56230, AT3G56310, AT3G56370, AT3G56390, AT3G56410, AT3G56460, AT3G56470, AT3G56500, AT3G56610, AT3G56750, AT3G56830, AT3G57020, AT3G57062, AT3G57072, AT3G57160, AT3G57280, AT3G57320, AT3G57370, AT3G57380, AT3G57400, AT3G57440, AT3G57450, AT3G57460, AT3G57470,
AT3G57480, AT3G57540, AT3G57620, AT3G57630, AT3G57640, AT3G57700, AT3G57760, AT3G57790, AT3G57850, AT3G57900, AT3G57910, AT3G57950, AT3G57958, AT3G57960, AT3G58020, AT3G58060, AT3G58193, AT3G58196, AT3G58200, AT3G58300, AT3G58310, AT3G58320, AT3G58370, AT3G58380, AT3G58520,
AT3G58600, AT3G58610, AT3G58720, AT3G58770, AT3G58800, AT3G58820, AT3G58880, AT3G58890, AT3G58940, AT3G58960, AT3G59000, AT3G59020, AT3G59052, AT3G59070, AT3G59080, AT3G59110, AT3G59210, AT3G59240, AT3G59300, AT3G59310, AT3G59320, AT3G59460, AT3G59470, AT3G59570, AT3G59610,
AT3G59660, AT3G59670, AT3G59695, AT3G59730, AT3G59765, AT3G59780, AT3G59800, AT3G59830, AT3G59880, AT3G60090, AT3G60110, AT3G60286, AT3G60290, AT3G60370, AT3G60420, AT3G60450, AT3G60470, AT3G60540, AT3G60700, AT3G60770, AT3G60780, AT3G60790, AT3G60860, AT3G61035, AT3G61113,
AT3G61118, AT3G61160, AT3G61200, AT3G61280, AT3G61290, AT3G61300, AT3G61389, AT3G61390, AT3G61410, AT3G61545, AT3G61550, AT3G61560, AT3G61610, AT3G61670, AT3G61763, AT3G61770, AT3G61790, AT3G61800, AT3G61820, AT3G61825, AT3G61840, AT3G61870, AT3G61898, AT3G62080, AT3G62120,
AT3G62190, AT3G62200, AT3G62220, AT3G62280, AT3G62330, AT3G62510, AT3G62580, AT3G62735, AT3G62780, AT3G62810, AT3G62840, AT3G62850, AT3G62988, AT3G63050, AT3G63070, AT3G63233, AT3G63270, AT3G63360, AT3G63380, AT3G63450, AT3G63510, AT3G66654, AT4G00005, AT4G00200, AT4G00238,
AT4G00342, AT4G00350, AT4G00500, AT4G00520, AT4G00610, AT4G00700, AT4G00810, AT4G00893, AT4G00905, AT4G00955, AT4G01040, AT4G01090, AT4G01180, AT4G01245, AT4G01270, AT4G01335, AT4G01380, AT4G01516, AT4G01650, AT4G01700, AT4G01735, AT4G01740, AT4G01780, AT4G01860, AT4G01870,
AT4G01883, AT4G01890, AT4G01895, AT4G01920, AT4G01925, AT4G01960, AT4G02055, AT4G02200, AT4G02210, AT4G02250, AT4G02320, AT4G02325, AT4G02360, AT4G02405, AT4G02410, AT4G02420, AT4G02465, AT4G02480, AT4G02540, AT4G02550, AT4G02555, AT4G02650, AT4G02660, AT4G02740, AT4G03020,
AT4G03038, AT4G03135, AT4G03230, AT4G03260, AT4G03290, AT4G03295, AT4G03298, AT4G03340, AT4G03370, AT4G03440, AT4G03443, AT4G03460, AT4G03470, AT4G03480, AT4G03570, AT4G03630, AT4G03827, AT4G03945, AT4G03965, AT4G04090, AT4G04480, AT4G04925, AT4G04960, AT4G05250, AT4G05260,
AT4G07940, AT4G08250, AT4G08330, AT4G08360, AT4G08380, AT4G08450, AT4G08555, AT4G08580, AT4G08691, AT4G08730, AT4G08740, AT4G08850, AT4G08867, AT4G08960, AT4G09090, AT4G09110, AT4G09120, AT4G09130, AT4G09300, AT4G09360, AT4G09420, AT4G09560, AT4G09630, AT4G09690, AT4G09770,
AT4G09775, AT4G09780, AT4G09784, AT4G09840, AT4G09850, AT4G09950, AT4G10110, AT4G10170, AT4G10220, AT4G10320, AT4G10360, AT4G10510, AT4G10540, AT4G10630, AT4G10720, AT4G10730, AT4G10860, AT4G10930, AT4G10955, AT4G11000, AT4G11270, AT4G11355, AT4G11390, AT4G11393, AT4G11440,
AT4G11521, AT4G11550, AT4G11610, AT4G11630, AT4G11655, AT4G11670, AT4G11680, AT4G11690, AT4G11790, AT4G11845, AT4G11860, AT4G11900, AT4G11930, AT4G11940, AT4G11950, AT4G11990, AT4G12010, AT4G12060, AT4G12090, AT4G12115, AT4G12170, AT4G12270, AT4G12280, AT4G12360, AT4G12500,
AT4G12600, AT4G12735, AT4G12790, AT4G12840, AT4G12850, AT4G12870, AT4G13130, AT4G13160, AT4G13180, AT4G13220, AT4G13230, AT4G13330, AT4G13500, AT4G13540, AT4G13550, AT4G13580, AT4G13615, AT4G13690, AT4G13720, AT4G13760, AT4G13790, AT4G13820, AT4G13860, AT4G13955, AT4G13968,
AT4G14145, AT4G14165, AT4G14190, AT4G14230, AT4G14280, AT4G14320, AT4G14370, AT4G14385, AT4G14390, AT4G14450, AT4G14490, AT4G14500, AT4G14615, AT4G14695, AT4G14746, AT4G14805, AT4G14810, AT4G14815, AT4G14819, AT4G14905, AT4G15053, AT4G15070, AT4G15075, AT4G15120, AT4G15270,
AT4G15563, AT4G15670, AT4G15720, AT4G15740, AT4G15975, AT4G16050, AT4G16080, AT4G16090, AT4G16141, AT4G16162, AT4G16180, AT4G16190, AT4G16195, AT4G16200, AT4G16235, AT4G16355, AT4G16400, AT4G16470, AT4G16475, AT4G16500, AT4G16510, AT4G16530, AT4G16563, AT4G16630, AT4G16650,
AT4G16710, AT4G16748, AT4G16800, AT4G16840, AT4G17020, AT4G17098, AT4G17150, AT4G17215, AT4G17250, AT4G17260, AT4G17280, AT4G17590, AT4G17660, AT4G17690, AT4G17700, AT4G17720, AT4G17765, AT4G17910, AT4G17940, AT4G17998, AT4G18000, AT4G18150, AT4G18205, AT4G18250, AT4G18255,
AT4G18460, AT4G18465, AT4G18501, AT4G18540, AT4G18596, AT4G18630, AT4G18840, AT4G18900, AT4G18950, AT4G19095, AT4G19220, AT4G19370, AT4G19380, AT4G19460, AT4G19480, AT4G19520, AT4G19630, AT4G19645, AT4G19865, AT4G19900, AT4G19925, AT4G19970, AT4G19985, AT4G20000, AT4G20080,
AT4G20100, AT4G20150, AT4G20160, AT4G20390, AT4G20430, AT4G20460, AT4G20470, AT4G20770, AT4G20820, AT4G20830, AT4G20920, AT4G20930, AT4G21110, AT4G21140, AT4G21170, AT4G21213, AT4G21240, AT4G21700, AT4G21720, AT4G22030, AT4G22190, AT4G22230, AT4G22280, AT4G22285, AT4G22305,
AT4G22310, AT4G22320, AT4G22470, AT4G22520, AT4G22530, AT4G22620, AT4G22640, AT4G22650, AT4G22754, AT4G22840, AT4G22850, AT4G22960, AT4G22980, AT4G23090, AT4G23330, AT4G23440, AT4G23460, AT4G23470, AT4G23490, AT4G23500, AT4G23510, AT4G23515, AT4G23520, AT4G23610, AT4G23620,
AT4G23720, AT4G23740, AT4G23860, AT4G23895, AT4G23915, AT4G23970, AT4G24026, AT4G24050, AT4G24090, AT4G24130, AT4G24160, AT4G24175, AT4G24231, AT4G24265, AT4G24290, AT4G24300, AT4G24310, AT4G24320, AT4G24370, AT4G24380, AT4G24420, AT4G24480, AT4G24550, AT4G24565, AT4G24780,
AT4G24805, AT4G24840, AT4G24920, AT4G24970, AT4G25020, AT4G25030, AT4G25070, AT4G25090, AT4G25160, AT4G25170, AT4G25290, AT4G25300, AT4G25315, AT4G25320, AT4G25370, AT4G25390, AT4G25400, AT4G25435, AT4G25580, AT4G25660, AT4G25670, AT4G25672, AT4G25680, AT4G25707, AT4G25740,
AT4G25800, AT4G25870, AT4G25890, AT4G25900, AT4G25920, AT4G26040, AT4G26055, AT4G26120, AT4G26190, AT4G26288, AT4G26350, AT4G26380, AT4G26470, AT4G26480, AT4G26550, AT4G26770, AT4G26810, AT4G26830, AT4G26940, AT4G27050, AT4G27120, AT4G27190, AT4G27220, AT4G27270, AT4G27280,
AT4G27300, AT4G27350, AT4G27480, AT4G27510, AT4G27620, AT4G27640, AT4G27654, AT4G27657, AT4G27740, AT4G27745, AT4G27810, AT4G27840, AT4G27850, AT4G27852, AT4G27980, AT4G28150, AT4G28160, AT4G28162, AT4G28170, AT4G28180, AT4G28290, AT4G28340, AT4G28350, AT4G28380, AT4G28420,
AT4G28440, AT4G28450, AT4G28460, AT4G28703, AT4G28706, AT4G28740, AT4G28780, AT4G29050, AT4G29090, AT4G29260, AT4G29440, AT4G29450, AT4G29490, AT4G29548, AT4G29550, AT4G29560, AT4G29735, AT4G29770, AT4G29780, AT4G29950, AT4G30020, AT4G30030, AT4G30040, AT4G30150, AT4G30310,
AT4G30490, AT4G30640, AT4G30650, AT4G30660, AT4G30662, AT4G30880, AT4G31000, AT4G31010, AT4G31020, AT4G31130, AT4G31136, AT4G31150, AT4G31200, AT4G31210, AT4G31280, AT4G31420, AT4G31450, AT4G31460, AT4G31650, AT4G31760, AT4G31875, AT4G31930, AT4G31960, AT4G31985, AT4G32000,
AT4G32060, AT4G32100, AT4G32105, AT4G32140, AT4G32360, AT4G32378, AT4G32380, AT4G32390, AT4G32460, AT4G32560, AT4G32630, AT4G32680, AT4G32700, AT4G32765, AT4G32870, AT4G32924, AT4G32930, AT4G32960, AT4G32970, AT4G33060, AT4G33080, AT4G33100, AT4G33130, AT4G33140, AT4G33160,
AT4G33170, AT4G33280, AT4G33290, AT4G33420, AT4G33540, AT4G33560, AT4G33565, AT4G33590, AT4G33620, AT4G33730, AT4G33760, AT4G33820, AT4G33830, AT4G33890, AT4G33910, AT4G33985, AT4G34035, AT4G34090, AT4G34150, AT4G34170, AT4G34180, AT4G34270, AT4G34280, AT4G34290, AT4G34330,
AT4G34380, AT4G34412, AT4G34415, AT4G34420, AT4G34450, AT4G34480, AT4G34500, AT4G34550, AT4G34630, AT4G34730, AT4G34880, AT4G34910, AT4G34960, AT4G35070, AT4G35110, AT4G35120, AT4G35130, AT4G35170, AT4G35360, AT4G35380, AT4G35519, AT4G35540, AT4G35670, AT4G35720, AT4G35733,
AT4G35910, AT4G35987, AT4G36010, AT4G36120, AT4G36140, AT4G36150, AT4G36197, AT4G36210, AT4G36390, AT4G36430, AT4G36470, AT4G36500, AT4G36510, AT4G36660, AT4G36680, AT4G36700, AT4G36750, AT4G36808, AT4G36860, AT4G36945, AT4G36960, AT4G37030, AT4G37100, AT4G37180, AT4G37230,
AT4G37250, AT4G37480, AT4G37550, AT4G37700, AT4G37710, AT4G37895, AT4G37900, AT4G38030, AT4G38040, AT4G38060, AT4G38350, AT4G38370, AT4G38405, AT4G38410, AT4G38480, AT4G38520, AT4G38540, AT4G38545, AT4G38550, AT4G38552, AT4G38560, AT4G38780, AT4G38781, AT4G38790, AT4G38820,
AT4G38900, AT4G39050, AT4G39230, AT4G39235, AT4G39270, AT4G39280, AT4G39560, AT4G39580, AT4G39615, AT4G39630, AT4G39670, AT4G39750, AT4G39820, AT4G39830, AT4G39838, AT4G39865, AT4G39900, AT4G39952, AT4G40011, AT4G40020, AT4G40065, AT4G40070, AT5G01075, AT5G01110, AT5G01130,
AT5G01150, AT5G01260, AT5G01350, AT5G01445, AT5G01460, AT5G01570, AT5G01610, AT5G01670, AT5G01700, AT5G01732, AT5G01750, AT5G01760, AT5G01890, AT5G01910, AT5G01960, AT5G01970, AT5G01980, AT5G02021, AT5G02050, AT5G02060, AT5G02240, AT5G02330, AT5G02360, AT5G02370, AT5G02420,
AT5G02530, AT5G02615, AT5G02670, AT5G02680, AT5G02815, AT5G02960, AT5G02970, AT5G03010, AT5G03020, AT5G03030, AT5G03140, AT5G03320, AT5G03370, AT5G03380, AT5G03390, AT5G03430, AT5G03495, AT5G03600, AT5G03610, AT5G03660, AT5G03700, AT5G03710, AT5G03880, AT5G03905, AT5G04000,
AT5G04020, AT5G04045, AT5G04160, AT5G04170, AT5G04250, AT5G04730, AT5G04750, AT5G04760, AT5G04780, AT5G04830, AT5G04840, AT5G05010, AT5G05040, AT5G05050, AT5G05060, AT5G05090, AT5G05140, AT5G05190, AT5G05230, AT5G05300, AT5G05310, AT5G05330, AT5G05365, AT5G05400, AT5G05430,
AT5G05640, AT5G05710, AT5G05720, AT5G05820, AT5G05965, AT5G05990, AT5G06120, AT5G06125, AT5G06190, AT5G06330, AT5G06360, AT5G06450, AT5G06470, AT5G06480, AT5G06490, AT5G06540, AT5G06560, AT5G06580, AT5G06590, AT5G06630, AT5G06660, AT5G06740, AT5G06750, AT5G06755, AT5G06930,
AT5G06940, AT5G06970, AT5G06990, AT5G07040, AT5G07135, AT5G07150, AT5G07315, AT5G07330, AT5G07360, AT5G07380, AT5G07400, AT5G07571, AT5G07600, AT5G07610, AT5G07620, AT5G07650, AT5G07740, AT5G07770, AT5G07820, AT5G07940, AT5G07950, AT5G07980, AT5G08310, AT5G08350, AT5G08415,
AT5G08420, AT5G08430, AT5G08450, AT5G08460, AT5G08480, AT5G08520, AT5G08650, AT5G08660, AT5G09300, AT5G09345, AT5G09630, AT5G09710, AT5G09711, AT5G09720, AT5G09780, AT5G09880, AT5G10040, AT5G10070, AT5G10130, AT5G10150, AT5G10310, AT5G10340, AT5G10400, AT5G10410, AT5G10455,
AT5G10460, AT5G10504, AT5G10530, AT5G10540, AT5G10560, AT5G10605, AT5G10660, AT5G10690, AT5G10695, AT5G10710, AT5G10740, AT5G10750, AT5G10820, AT5G10830, AT5G10880, AT5G10890, AT5G11000, AT5G11027, AT5G11070, AT5G11080, AT5G11090, AT5G11130, AT5G11140, AT5G11220, AT5G11225,
AT5G11250, AT5G11290, AT5G11325, AT5G11360, AT5G11370, AT5G11480, AT5G11500, AT5G11620, AT5G11730, AT5G11830, AT5G11850, AT5G11880, AT5G11910, AT5G11940, AT5G11970, AT5G12010, AT5G12060, AT5G12110, AT5G12120, AT5G12220, AT5G12300, AT5G12340, AT5G12420, AT5G12930, AT5G13030,
AT5G13210, AT5G13400, AT5G13440, AT5G13470, AT5G13500, AT5G13620, AT5G13830, AT5G13880, AT5G13890, AT5G13900, AT5G13940, AT5G13950, AT5G13970, AT5G13980, AT5G14020, AT5G14030, AT5G14080, AT5G14210, AT5G14230, AT5G14260, AT5G14410, AT5G14460, AT5G14470, AT5G14495, AT5G14530,
AT5G14610, AT5G14700, AT5G14710, AT5G14850, AT5G14860, AT5G14980, AT5G14990, AT5G15000, AT5G15030, AT5G15260, AT5G15265, AT5G15480, AT5G15550, AT5G15560, AT5G15660, AT5G15740, AT5G15870, AT5G15880, AT5G15980, AT5G16010, AT5G16060, AT5G16070, AT5G16110, AT5G16140, AT5G16170,
AT5G16210, AT5G16375, AT5G16470, AT5G16700, AT5G16800, AT5G16810, AT5G16870, AT5G16880, AT5G16940, AT5G16950, AT5G16980, AT5G17000, AT5G17100, AT5G17110, AT5G17150, AT5G17165, AT5G17262, AT5G17580, AT5G17680, AT5G17795, AT5G17910, AT5G17970, AT5G18150, AT5G18160, AT5G18180,
AT5G18210, AT5G18360, AT5G18370, AT5G18420, AT5G18500, AT5G18590, AT5G18630, AT5G18661, AT5G18780, AT5G18920, AT5G19170, AT5G19172, AT5G19221, AT5G19230, AT5G19240, AT5G19290, AT5G19300, AT5G19350, AT5G19390, AT5G19440, AT5G19670, AT5G19680, AT5G19700, AT5G19750, AT5G19850,
AT5G19860, AT5G19920, AT5G19930, AT5G19940, AT5G20030, AT5G20045, AT5G20050, AT5G20060, AT5G20090, AT5G20160, AT5G20181, AT5G20200, AT5G20310, AT5G20390, AT5G20550, AT5G20600, AT5G20610, AT5G20660, AT5G20736, AT5G20890, AT5G20940, AT5G21030, AT5G21070, AT5G21090, AT5G22270,
AT5G22450, AT5G22520, AT5G22540, AT5G22545, AT5G22560, AT5G22680, AT5G22690, AT5G22780, AT5G22788, AT5G22840, AT5G22890, AT5G22920, AT5G23027, AT5G23170, AT5G23340, AT5G23405, AT5G23410, AT5G23490, AT5G23520, AT5G23900, AT5G23903, AT5G23970, AT5G23989, AT5G24040, AT5G24080,
AT5G24100, AT5G24165, AT5G24170, AT5G24180, AT5G24220, AT5G24240, AT5G24250, AT5G24316, AT5G24430, AT5G24610, AT5G24710, AT5G24760, AT5G24840, AT5G24940, AT5G25040, AT5G25050, AT5G25080, AT5G25170, AT5G25260, AT5G25320, AT5G25420, AT5G25422, AT5G25440, AT5G25450, AT5G25470,
AT5G25530, AT5G25585, AT5G25640, AT5G25770, AT5G25820, AT5G25860, AT5G25920, AT5G25930, AT5G25970, AT5G26050, AT5G26180, AT5G26220, AT5G26717, AT5G26760, AT5G26830, AT5G27010, AT5G27020, AT5G27238, AT5G27440, AT5G27490, AT5G27495, AT5G27510, AT5G27690, AT5G27760, AT5G27890,
AT5G27930, AT5G27950, AT5G27970, AT5G28000, AT5G28040, AT5G28210, AT5G28295, AT5G28320, AT5G28630, AT5G28660, AT5G28690, AT5G28823, AT5G28830, AT5G28931, AT5G32450, AT5G33330, AT5G34829, AT5G35100, AT5G35160, AT5G35200, AT5G35380, AT5G35526, AT5G35560, AT5G35735, AT5G35740,
AT5G36920, AT5G36925, AT5G36930, AT5G36980, AT5G37030, AT5G37040, AT5G37210, AT5G37230, AT5G37240, AT5G37250, AT5G37351, AT5G37450, AT5G37474, AT5G37480, AT5G37485, AT5G37490, AT5G37840, AT5G37980, AT5G38020, AT5G38160, AT5G38210, AT5G38212, AT5G38250, AT5G38270, AT5G38300,
AT5G38310, AT5G38340, AT5G38400, AT5G38440, AT5G38510, AT5G38520, AT5G38600, AT5G38610, AT5G38670, AT5G38850, AT5G38900, AT5G38905, AT5G38990, AT5G39000, AT5G39020, AT5G39090, AT5G39350, AT5G39365, AT5G39370, AT5G39390, AT5G39580, AT5G39581, AT5G39770, AT5G39850, AT5G39990,
AT5G40080, AT5G40090, AT5G40100, AT5G40275, AT5G40320, AT5G40348, AT5G40382, AT5G40460, AT5G40510, AT5G40540, AT5G40590, AT5G40595, AT5G40680, AT5G40690, AT5G40800, AT5G40810, AT5G40855, AT5G40860, AT5G40910, AT5G40960, AT5G40970, AT5G40980, AT5G40981, AT5G41071, AT5G41100,
AT5G41140, AT5G41170, AT5G41280, AT5G41290, AT5G41300, AT5G41310, AT5G41540, AT5G41550, AT5G41660, AT5G41670, AT5G41675, AT5G41680, AT5G41685, AT5G41720, AT5G41740, AT5G41750, AT5G41800, AT5G41810, AT5G41850, AT5G41860, AT5G41920, AT5G41992, AT5G42010, AT5G42190, AT5G42330
